MSp
Caenorhabditis elegans, WormBase anatomy annotations

embryonic cell

Identifier: WBbt:0005912
Parent terms: is a embryonic cell

Genes expressed here (16):
- ceh-51 (Homeobox protein ceh-51): WBPaper00034727
- ref-1 (Regulator of fusion ref-1): WBPaper00025235
- tbx-35 (T-box transcription factor tbx-35): WBPaper00024645; WBPaper00024981; WBPaper00027745
- pal-1 (Homeobox protein pal-1): WBPaper00002573
- mrg-1 (Mortality factor related protein 1): WBPaper00028985
- nhr-2 (Nuclear hormone receptor family member nhr-2): WBPaper00002779
- hlh-29 (BHLH domain-containing protein): WBPaper00024981; WBPaper00025235
- plp-1 (Transcriptional activator plp-1): WBPaper00032400
- mes-3 (Polycomb protein mes-3): WBPaper00005019
- hlh-1 (Myoblast determination protein 1 homolog): WBPaper00001358
- inx-3 (Innexin-3): WBPaper00005835
- gsr-1 (Glutathione reductase, mitochondrial): WBPaper00049591
- sun-1 (Sun domain-containing protein 1): WBPaper00006526
- scc-1 (Sister chromatid cohesion protein 1): WBPaper00005937
- med-1 (GATA-type domain-containing protein): WBPaper00004636
- lit-1 (Serine/threonine kinase NLK): WBPaper00006460

Genes expressed here: WBPaper00024645 (7):
- nit-1 (CN hydrolase domain-containing protein)
- sdz-1 (Skn-1 dependent zygotic transcript 1 protein)
- sdz-31 (SKN-1 Dependent Zygotic transcript)
- sdz-33 (F-box associated domain-containing protein sdz-33)
- sdz-36 (SKN-1 Dependent Zygotic transcript)
- sdz-38 (C2H2-type domain-containing protein)
- sdz-4 (F-box domain-containing protein)

Genes expressed here: WBPaper00024981 (4):
hlh-25, hlh-27, hlh-28, sem-2
